Organism: Homo sapiens
Source: miEAA, GO Annotations indirect mature

microRNAs (171):
hsa-miR-4757-5p, hsa-miR-1304-3p, hsa-miR-6734-3p, hsa-miR-877-5p, hsa-miR-216b-3p, hsa-miR-3150a-3p, hsa-miR-4707-3p, hsa-miR-4418, hsa-miR-28-3p, hsa-miR-28-5p, hsa-miR-22-5p, hsa-miR-3941, hsa-miR-5196-3p, hsa-miR-1587, hsa-miR-17-5p, hsa-miR-4724-5p, hsa-miR-7161-5p, hsa-miR-302e, hsa-miR-24-3p, hsa-miR-1277-5p, hsa-miR-18a-5p, hsa-miR-1292-3p, hsa-miR-509-3-5p, hsa-miR-93-5p, hsa-miR-2681-3p,
hsa-miR-5011-5p, hsa-miR-519d-3p, hsa-miR-409-3p, hsa-miR-4666a-5p, hsa-miR-4793-5p, hsa-miR-128-3p, hsa-miR-4260, hsa-miR-129-5p, hsa-miR-6810-5p, hsa-miR-520b-3p, hsa-miR-373-3p, hsa-miR-635, hsa-miR-1184, hsa-miR-574-5p, hsa-miR-3136-5p, hsa-miR-148b-3p, hsa-miR-6744-3p, hsa-miR-4711-5p, hsa-miR-20b-5p, hsa-miR-708-5p, hsa-miR-4271, hsa-miR-198, hsa-miR-6778-3p, hsa-miR-377-3p, hsa-miR-3973,
hsa-miR-520h, hsa-miR-1295b-5p, hsa-miR-548e-5p, hsa-miR-6507-3p, hsa-miR-499b-5p, hsa-miR-548aw, hsa-miR-509-5p, hsa-let-7b-5p, hsa-miR-5572, hsa-miR-372-3p, hsa-miR-6869-3p, hsa-miR-589-3p, hsa-miR-4714-3p, hsa-miR-548f-5p, hsa-miR-4731-5p, hsa-miR-3139, hsa-miR-2110, hsa-miR-4747-5p, hsa-miR-6867-5p, hsa-miR-19b-3p, hsa-miR-603, hsa-miR-5690, hsa-miR-362-3p, hsa-miR-6780b-5p, hsa-miR-190a-3p,
hsa-miR-3667-3p, hsa-miR-6878-3p, hsa-miR-6746-3p, hsa-miR-4307, hsa-miR-3680-3p, hsa-miR-186-3p, hsa-miR-7-5p, hsa-miR-33a-3p, hsa-miR-567, hsa-miR-5589-3p, hsa-miR-4787-3p, hsa-miR-7156-3p, hsa-miR-3924, hsa-miR-6752-3p, hsa-miR-302b-3p, hsa-miR-181a-5p, hsa-miR-5196-5p, hsa-miR-329-3p, hsa-miR-302c-3p, hsa-miR-153-3p, hsa-miR-7108-3p, hsa-miR-410-3p, hsa-miR-675-3p, hsa-miR-526b-3p, hsa-miR-2681-5p,
hsa-miR-8066, hsa-miR-466, hsa-miR-548u, hsa-miR-19a-3p, hsa-miR-4789-3p, hsa-miR-335-5p, hsa-miR-212-5p, hsa-miR-4284, hsa-miR-9-5p, hsa-miR-489-3p, hsa-miR-8485, hsa-miR-8070, hsa-miR-4432, hsa-miR-96-5p, hsa-miR-106b-5p, hsa-miR-3620-5p, hsa-miR-888-5p, hsa-miR-7112-3p, hsa-miR-5583-5p, hsa-miR-5589-5p, hsa-miR-3124-3p, hsa-miR-448, hsa-miR-4537, hsa-miR-4533, hsa-miR-20a-5p,
hsa-miR-520e-3p, hsa-miR-4439, hsa-miR-4437, hsa-miR-4501, hsa-miR-302b-5p, hsa-miR-520d-3p, hsa-miR-520a-3p, hsa-miR-548an, hsa-miR-106a-5p, hsa-miR-6502-3p, hsa-miR-297, hsa-miR-4304, hsa-miR-943, hsa-miR-140-3p, hsa-miR-302a-3p, hsa-miR-302d-5p, hsa-miR-133a-5p, hsa-miR-223-5p, hsa-miR-4790-3p, hsa-miR-3129-3p, hsa-miR-4725-3p, hsa-miR-1912-3p, hsa-miR-1468-3p, hsa-miR-302d-3p, hsa-miR-512-3p,
hsa-miR-670-5p, hsa-miR-548g-5p, hsa-miR-450a-2-3p, hsa-miR-520g-3p, hsa-miR-4672, hsa-miR-4674, hsa-miR-450b-5p, hsa-miR-6890-3p, hsa-miR-2116-5p, hsa-miR-6857-5p, hsa-miR-6774-5p, hsa-miR-507, hsa-miR-520c-3p, hsa-miR-150-5p, hsa-miR-6763-5p, hsa-miR-4282, hsa-miR-548x-5p, hsa-miR-4255, hsa-miR-557, hsa-miR-548aj-5p, hsa-miR-4499

microRNA set: dorsal spinal cord development (GO:0021516)
